Phenotype: Abnormal foveal morphology on macular OCT
Species: Homo sapiens
Database: Human Phenotype Ontology gene annotations
Identifier: HP:0030613
Parent terms: is a Abnormal retinal morphology on macular OCT
Child terms with annotated genes: Foveal photoreceptor outer segment loss on macular OCT (3); Abnormal OCT-measured foveal thickness (4); Abnormal foveal pit on macular OCT (4)

Genes with this phenotype in their diseases (1):
- SLC24A5 (solute carrier family 24 member 5): Oculocutaneous albinism type 6 (ORPHA:370097, very frequent)

Further genes annotated to more specific terms (11):
AHR, CLEC3B, FOXC1, GUCA1A, GUCY2D, OPN1LW, OPN1MW, PAX6, PRPH2, RLBP1, TRIM44
